Structure: cerebellar peduncle
Species: Mus musculus
Database: Alliance of Genome Resources curated wild-type expression
Identifier: EMAPA:35213
Parent terms: part of cerebellum white matter
Child terms with annotated genes: inferior cerebellar peduncle (1); superior cerebellar peduncle (2)
Aspect: anatomical structure

Genes expressed here (7):
- Cntn1 (contactin 1): (TS24, immunohistochemistry) PMID:25820347; (TS22, immunohistochemistry) PMID:25820347
- Epha4 (Eph receptor A4): (TS27, immunohistochemistry) PMID:14516691; (TS28, immunohistochemistry) PMID:14516691
- Mbp (myelin basic protein): (TS28, immunohistochemistry) PMID:18490449
- Mmp9 (matrix metallopeptidase 9): (TS23, RNA in situ) PMID:7493406
- Ntrk2 (neurotrophic tyrosine kinase, receptor, type 2): (TS28, RNA in situ) PMID:2171894
- Opalin (oligodendrocytic myelin paranodal and inner loop protein): (TS28, immunohistochemistry) PMID:18490449
- Smarcd3 (SWI/SNF related BAF chromatin remodeling complex subunit D3): (TS28, RNA in situ) PMID:14701856

Further genes annotated to more specific terms (2):
Id4, Ptprd
